microRNA: hsa-miR-302d-3p
Species: Homo sapiens
Database: DIANA-TarBase v9

Targets supported by Chimeric fragments (24):
- AQR (aquarius intron-binding spliceosomal factor)
- C2CD2 (C2 calcium dependent domain containing 2)
- CAP1 (cyclase associated actin cytoskeleton regulatory protein 1)
- CNOT6 (CCR4-NOT transcription complex subunit 6)
- DEDD (death effector domain containing)
- HIVEP1 (HIVEP zinc finger 1)
- IER5 (immediate early response 5)
- LDLR (low density lipoprotein receptor)
- MAPK1 (mitogen-activated protein kinase 1)
- MYCN (MYCN proto-oncogene, bHLH transcription factor)
- NDUFA7 (NADH:ubiquinone oxidoreductase subunit A7)
- OSBPL8 (oxysterol binding protein like 8)
- PDIK1L (PDLIM1 interacting kinase 1 like)
- PPP2R2A (protein phosphatase 2 regulatory subunit Balpha)
- PTP4A1 (protein tyrosine phosphatase 4A1)
- RFK (riboflavin kinase)
- RIF1 (replication timing regulatory factor 1)
- RNF10 (ring finger protein 10)
- SAE1 (SUMO1 activating enzyme subunit 1)
- SRRM2 (serine/arginine repetitive matrix 2)
- STK4 (serine/threonine kinase 4)
- TWF1 (twinfilin actin binding protein 1)
- ZFTA (zinc finger translocation associated)
- ZMAT3 (zinc finger matrin-type 3)

Targets supported by Chimeric fragments, HITS-CLIP, PAR-CLIP (2):
- PTAR1 (protein prenyltransferase alpha subunit repeat containing 1)
- SEC23A (SEC23 homolog A, COPII component)

Targets supported by Chimeric fragments, PAR-CLIP (39):
ADAM9, BBS10, BBX, BLCAP, CALM2, CDKN1A, CLASP1, CMPK1, CSNK1A1, DST, E2F3, ELAVL1, FAM169A, FAM50B, FBXO5, HIVEP2, HMGA2, INTS14, IPO7, KIF13A, KIF5B, LCOR, MMD, MRPL42, POGK,
QSER1, RAB11FIP1, RAB12, RAB5IF, SACS, SCAF8, SH3BP4, SIRT1, SNX5, TGIF1, TMEM68, UHMK1, WDR1, ZNRF3

Targets supported by HITS-CLIP (69):
SLC38A10 CEP192 ACTR10 TIMP3 ENSG00000256861 GHITM LRP1 PDE3A JUN TNFSF10 CRADD RHOB PKIA USP24 OXCT1 EPG5 OGT ENSG00000285283 FHL1 PFKM NFIB ADRB1 NNT COL6A3 HIPK3
TM9SF2 SRP54 PGAP4 HDAC4 PRKAA2 NDRG2 KDM7A MYL3 CMYA5 CLK1 RYR2 PPP1R12A PDK1 DNAJA1 PLEKHM3 KIF1C CITED2 WNK2 SORBS2 ADD1 NUDT3 ZBTB10 IGFBP5 MYOM2 RPRD1A
GOLGB1 PRDX3 CAPNS1 TP53INP2 KLHL24 DIABLO ATP2A2 SMCHD1 EIF3A ATP2B4 NUP98 LTN1 PDLIM3 CD47 COL4A2 RCN1 KANK1 DOCK9 HECTD1

Targets supported by HITS-CLIP, Luciferase Reporter Assay (1):
MBNL2

Targets supported by HITS-CLIP, PAR-CLIP (21):
- NDUFAF3 (NADH:ubiquinone oxidoreductase complex assembly factor 3)
- TCERG1 (transcription elongation regulator 1)
- AP1G1 (adaptor related protein complex 1 subunit gamma 1)
- PFKP (phosphofructokinase, platelet)
- ADNP (activity dependent neuroprotector homeobox)
- ATPAF1 (ATP synthase mitochondrial F1 complex assembly factor 1)
- PDLIM5 (PDZ and LIM domain 5)
- PPIP5K2 (diphosphoinositol pentakisphosphate kinase 2)
- LOC128125816 (uncharacterized LOC128125816)
- APP (amyloid beta precursor protein)
- WIPF2 (WAS/WASL interacting protein family member 2)
- TARS1 (threonyl-tRNA synthetase 1)
- XPO7 (exportin 7)
- FEM1C (fem-1 homolog C)
- SYNE1 (spectrin repeat containing nuclear envelope protein 1)
- GATA6 (GATA binding protein 6)
- ZBTB5 (zinc finger and BTB domain containing 5)
- UBR5 (ubiquitin protein ligase E3 component n-recognin 5)
- SPTBN1 (spectrin beta, non-erythrocytic 1)
- VPS35 (VPS35 retromer complex component)
- ZMPSTE24 (zinc metallopeptidase STE24)

Targets supported by Luciferase Reporter Assay (4):
CDK2, KLF13, NR4A2, TRPS1

Targets supported by Luciferase Reporter Assay, PAR-CLIP (3):
- CCND2 (cyclin D2)
- LEFTY1 (left-right determination factor 1)
- VEGFA (vascular endothelial growth factor A)

Targets supported by Luciferase Reporter Assay, Western Blot, qPCR (2):
AKT1, CCND1

Targets supported by PAR-CLIP (1121):
AASDHPPT, ABCF2, ABHD2, ABI1, ACSL4, ACTR1B, ADGRL2, ADIPOR1, AEN, AFF4, AGFG1, AGO2, AGO3, AHCTF1, AHR, AIFM2, AJUBA, AKAP11, AKAP9, ALDH1L2, ALG10B, ALG2, ALYREF, AMD1, ANK2,
ANKRD13C, ANKRD16, ANKRD29, ANKRD50, ANKRD52, ANXA7, AP1S2, AP3B1, APC, API5, APPBP2, ARF6, ARFGEF2, ARG2, ARHGAP32, ARHGAP5, ARHGDIA, ARHGEF12, ARHGEF28, ARHGEF5, ARID1B, ARID4B, ARID5B, ARIH1, ARL10,
ARMC8, ARMH3, ARNT2, ARPP19, ASAP1, ASF1B, ASH1L, ATAD2, ATF4, ATF6, ATF7, ATG16L1, ATP13A3, ATP1B1, ATP2C1, ATP6V0E1, ATP6V1A, ATP6V1C1, ATXN1, ATXN3, ATXN7L3, AURKB, B3GALT5, B3GNT5, B4GALT6,
BAG2, BAMBI, BAX, BAZ1A, BAZ2B, BCL11A, BCL2L11, BCL7A, BCLAF1, BECN1, BMPR2, BNIP3, BPTF, BRI3BP, BROX, BRPF1, BRWD1, BSCL2, BTBD1, BTBD7, BTG1, BTG3, BTRC, BUB1, BUB3,
C18orf32, C18orf54, C1orf21, C5orf24, C6orf120, C6orf163, C6orf62, C8orf34, CABLES1, CACUL1, CALCOCO2, CAMSAP2, CAMTA1, CAND1, CANX, CAPRIN1, CAPRIN2, CAPZA1, CASP8AP2, CBFB, CBX5, CBX6, CCDC32, CCDC47, CCDC6,
CCDC71L, CCDC88A, CCN2, CCNB1, CCNG2, CCNT2, CCSAP, CCT2, CD164, CD46, CDADC1, CDC14A, CDC42BPA, CDC50A, CDCA7, CDK19, CDK6, CDKL2, CDKN1B, CDS1, CDV3, CEBPZOS, CECR2, CELF1, CENPA,
CENPF, CENPH, CEP120, CEP43, CEP85L, CEP97, CHD2, CHD7, CHD9, CHML, CHMP2B, CHN1, CLDN7, CLHC1, CLIP4, CLOCK, CLPTM1, CLSTN1, CLTC, CMKLR1, CMTM3, CNIH1, CNIH4, CNOT1, CNOT12,
CNOT2, CNOT7, CNOT9, CNTNAP2, COA5, COG5, COMMD6, COPS2, COX10, COX6A1, COX7A2L, COXFA4, CPEB2, CPNE3, CPOX, CPPED1, CREB1, CREBL2, CRIM1, CRK, CRMP1, CROT, CSDE1, CSNK1G1, CSNK2A1,
CTSA, CTSZ, CUL3, CUX1, CUX2, CXCL6, CXorf38, DAD1, DAP3, DAZAP2, DBT, DCAF1, DCAF12, DCAF16, DCAF17, DCAF8, DCP2, DCTPP1, DCUN1D3, DCUN1D4, DDHD1, DDI2, DDIAS, DDX17, DDX3X,
DDX5, DDX6, DEGS1, DEK, DHCR7, DHX29, DIAPH1, DICER1, DIS3, DMXL1, DNAJB4, DNAJB9, DNAJC10, DNAJC13, DNAJC15, DNAJC18, DNMT3B, DOK2, DPP8, DPPA4, DPYSL2, DPYSL5, DTNBP1, DTWD2, DUSP2,
DUSP3, DYNC1LI2, DYRK2, DYRK3, E2F1, E2F7, EDNRB, EEIG2, EFR3A, EHBP1, EIF2A, EIF3D, EIF4A3, EIF4B, EIF4G2, EIF4G3, EIF5B, ELAVL2, ELK4, ELOA, ELOVL7, EMB, EMSY, ENPP4, ENPP5,
ENSG00000198211, ENTPD5, EPC1, EPC2, EPS8, ERBB3, ERBIN, ERI1, ERP44, ESCO2, ESF1, ETNK1, EWSR1, EXOC8, EZR, F2R, FAABTP, FAF1, FAF2, FAM168B, FAM199X, FAM241A, FAM3C, FAM86C1P, FAM8A1,
FASTK, FASTKD2, FAT1, FAT3, FBN1, FBXL3, FBXL4, FBXL5, FBXL7, FBXO21, FBXO28, FBXO30, FBXO33, FCHO2, FEZ2, FGD4, FGF2, FICD, FIGN, FLVCR1, FMR1, FNBP1L, FNDC3A, FNDC3B, FOXD1,
FOXF2, FOXJ2, FOXJ3, FOXP4, FRS2, FXR1, FYCO1, FZD3, FZD6, GADD45A, GALNT13, GAN, GATAD1, GATAD2B, GCNT4, GDF11, GDF9, GDI2, GET3, GID8, GIPC2, GLCE, GMFB, GNAI1, GNAI3,
GNE, GNG12, GNPDA2, GNS, GOLGA1, GOLGA7, GPATCH2, GPR137B, GPR158, GPR176, GPR180, GRB10, GRB14, GRB2, GRID2IP, GRIN2A, GRPEL2, GTF3C4, GUCY1A2, H2AX, H4C8, HACD3, HADHB, HAS3, HAUS5,
HEATR5A, HEG1, HIF1AN, HNRNPA0, HNRNPD, HNRNPF, HNRNPUL1, HOOK3, HOXA13, HOXB3, HP1BP3, HPRT1, HRH3, HS2ST1, HSD17B4, HSPA13, HSPA1B, HSPA4, HSPA5, HSPH1, HYCC2, HYKK, IBA57, ICMT, IER3,
IFNAR2, IGF1R, IGF2BP2, IGSF10, IL11, ING1, INIP, INO80D, INPP5E, IPMK, IRAK1BP1, IREB2, IRF1, IRF2, IRF2BP2, ITPRID2, JAK1, JARID2, JKAMP, JRKL, KANSL1, KAT6A, KATNAL1, KBTBD2, KBTBD6,
KBTBD8, KCNG3, KCNH8, KCNN2, KCTD10, KCTD20, KDM2A, KDM5B, KIAA0232, KIAA0825, KIF14, KIF1A, KIF2C, KIF5A, KIFBP, KLC1, KLF11, KLF3, KLHDC10, KLHL15, KLHL26, KLHL42, KLLN, KMT2A, KMT2B,
KMT2E, KMT5B, KPNA2, KPNA5, KRT8, KXD1, LAMP2, LARP4, LATS1, LATS2, LDAF1, LDLRAD3, LDOC1, LEFTY2, LGR4, LIMA1, LIN52, LIN9, LNX1, LOC128125822, LRATD1, LRATD2, LRBA, LRCH1, LRP12,
LRP2, LRRC57, LRRC8D, LRRTM4, LSM1, LSM14B, LTAP1, LTV1, LURAP1L, LYRM2, LZIC, MACC1, MACF1, MACIR, MAD2L1, MAP3K1, MAP3K2, MAP4K3, MAPRE1, MAPRE3, MARCHF6, MARCHF7, MARK1, MARVELD1, MATR3,
MBNL1, MBNL3, MCC, MCL1, MCM4, MCPH1, MCUR1, MDM4, ME1, MED12L, MED14, MED17, MED21, MED28, MED31, MEMO1, MEX3B, MEX3D, MFAP3L, MFAP5, MICA, MIER3, MIGA2, MIMS1, MINDY2,
MKI67, MKNK2, MLEC, MLLT10, MMGT1, MOB1A, MORF4L1, MOSPD2, MPC1, MRPL22, MRPL35, MRPS22, MRPS35, MSH2, MSL1, MSMO1, MT-ND4, MT-ND4L, MTF1, MTF2, MTMR4, MYLK, NAA15, NACC2, NAP1L1,
NAP1L2, NARS1, NCAPD2, NCK1, NCOA3, NCOR1, NEK9, NELL2, NETO1, NETO2, NFAT5, NFE2L2, NFIA, NFYA, NHLH2, NHLRC2, NHSL1, NHSL2, NIT1, NKTR, NMD3, NMNAT3, NOC2L, NOC3L, NOLC1,
NOM1, NOPCHAP1, NPAT, NR2C2, NR2F2, NSD1, NSD2, NSD3, NSUN7, NTMT1, NUCKS1, NUCLEOLIN, NUFIP2, NUP153, NUP155, NUP205, NUP58, NUP88, OAZ1, OBI1, OGFRL1, OR7C2, OTUD1, OXR1, PABPC4,
PAK2, PALS1, PANK1, PANK3, PANX1, PARP1, PAWR, PAXBP1, PBK, PBRM1, PCDHAC1, PCDHB2, PCDHGB6, PCNA, PCNP, PCNX1, PCNX2, PCNX3, PDCD10, PDCL, PDE3B, PDE4D, PDK3, PDZD11, PDZD8,
PEG10, PER1, PEX26, PGAP1, PGPEP1L, PHAF1, PHF12, PHF20L1, PHF23, PHF3, PIGA, PIGBOS1, PIGM, PIGS, PIK3R3, PIKFYVE, PIP4K2A, PIP4P1, PJA2, PKD2, PKMYT1, PKN2, PLA2G12A, PLAG1, PLEC,
PLEKHA3, PLEKHM1, PLIN2, PLK4, PLXND1, PNISR, PNMA2, PNN, PNPO, POC1B-GALNT4, POGZ, POLG, POLK, POLQ, POLR2M, POLR3G, POMGNT2, POU2F1, PPIL1, PPM1A, PPM1L, PPP1R12B, PPP1R15B, PPP1R21, PPP1R9A,
PPP2R1A, PPP3CA, PPP4R1, PPP4R3A, PPP6C, PRC1, PRCP, PRDM15, PRDM4, PRKAA1, PRKACB, PRKAR1A, PRKDC, PRKRA, PROSER1, PRPF8, PRR14L, PRRG4, PSD3, PSEN1, PSMA5, PTBP2, PTCH1, PTEN, PTGFRN,
PTGR3, PTK2, PTPMT1, PTPN4, PTPRK, PUM2, PURA, PXYLP1, PYGL, QDPR, QRSL1, RAB10, RAB11A, RAB11FIP2, RAB1A, RAB22A, RAB23, RAB5C, RAB7A, RABEP1, RABGAP1, RAC1, RAD1, RAD18, RAD23B,
RAD54L, RAN, RANBP2, RANBP6, RAP2C, RAPGEF2, RAPH1, RASAL2, RASD1, RASGRF2, RASL11B, RB1, RBBP6, RBBP7, RBBP8, RBM12B, RBM14, RBM4, RBPJ, RCAN3, RDH11, REEP4, REEP5, RELL1, REST,
RETREG3, REV3L, RFX7, RGMB, RHOC, RIMS2, RIN2, RIOK3, RIT1, RLIM, RMND5A, RNASEH2B, RNASEL, RND3, RNF138, RNF139, RNF145, RNF150, RNF180, RNH1, RNPS1, RO60, RORA, RPA2, RPL13A,
RPL19, RPL27A, RPL37, RPL37A, RPRD2, RRM2B, RSBN1, RSBN1L, RSRP1, RTF1, RUFY2, RUNX1T1, RUNX2, RUSC1, SALL1, SAMD8, SAMTOR, SASH1, SATB1, SATB2, SBK1, SC5D, SCAF4, SCAMP1, SCAMP4,
SCAMP5, SCML2, SCRIB, SCYL2, SDC1, SEMA7A, SENP2, SEPTIN2, SERBP1, SERP1, SERTAD2, SESN1, SESN2, SESN3, SETD2, SFRP2, SFT2D2, SFXN1, SGMS1, SHANK2, SHCBP1, SHMT2, SHOC2, SHROOM3, SIRT5,
SKI, SKIDA1, SKIL, SKP2, SLAIN1, SLAIN2, SLC12A2, SLC24A2, SLC25A28, SLC25A44, SLC2A4RG, SLC35B4, SLC35G1, SLC38A2, SLC39A3, SLC41A1, SLC4A1AP, SLC4A7, SLC5A3, SLC67A2, SLC71A1, SLC7A1, SLC8A1, SLMAP, SLTM,
SMARCA2, SMARCA4, SMARCC2, SMC2, SMC4, SMCR8, SMG1, SMIM13, SMIM14, SMU1, SMYD2, SNX18, SNX9, SOCS6, SOD2, SON, SORBS1, SOWAHC, SOX11, SOX4, SPATS2L, SPMIP1, SPRY4, SPTBN5, SPTLC2,
SQSTM1, SRCAP, SRM, SRPK1, SRPRB, SRSF2, SSX2IP, ST7L, ST8SIA2, STAC, STAG2, STAU1, STC2, STK38L, STX6, STXBP5, STYX, SUCO, SUGT1, SUPT16H, SUPT20H, SUZ12, SYDE1, SYF2, SYNE2,
SYNPO2, SYNRG, TAB3, TACC1, TAF1B, TANC1, TAOK1, TAPT1, TASOR, TBC1D20, TBC1D9, TBCEL, TBX18, TCAIM, TCEAL1, TCF7L1, TCP1, TEAD1, TECTA, TENM2, TENT4B, TENT5A, TERF2IP, TET1, TET2,
TEX2, TFAM, TFAP4, TFB2M, TFCP2, TFRC, TGFBR2, TIGAR, TIMM17A, TIPARP, TK2, TLR1, TMCC1, TMEM109, TMEM167A, TMEM168, TMEM170B, TMEM209, TMEM25, TMEM267, TMEM50B, TMEM64, TMPO, TMTC3, TMX3,
TNFAIP1, TNFRSF10B, TNFRSF12A, TNFRSF21, TNFRSF8, TNIP2, TNPO1, TNPO3, TNRC6A, TNRC6B, TNS3, TOB1, TOB2, TOM1L2, TOMM70, TOR1AIP1, TPBG, TPM1, TPM4, TRAPPC10, TRIB1, TRIM35, TRIM36, TRIM55, TRIM71,
TRIP10, TRIP12, TRIR, TRMT44, TRPC5OS, TRPM3, TRUB1, TSC22D2, TSG101, TSPAN17, TSTD2, TTC28, TTC39B, TTC9, TTLL11, TUBB4B, TUBD1, TUBG1, TULP4, TUSC2, TUSC3, TUT4, TXLNA, TXNDC12, TXNRD2,
U2SURP, UBAP1, UBC, UBE2A, UBE2D3, UBE2Q2, UBE3A, UBE3C, UBE4A, UBN2, UBP1, UBXN1, UBXN2A, UFL1, ULK1, UNC5D, UNK, UNKL, URB2, USF3, USP1, USP16, USP34, USP37, USP9X,
VAMP2, VEZF1, VEZT, VKORC1, VLDLR, VPS13A, VPS37B, WASF1, WASF3, WDFY2, WDR20, WDR26, WDR36, WDR77, WDR82, WFS1, WIPF3, WSB2, XPO1, XPO6, XYLT2, YIPF3, YOD1, YRDC, YTHDF1,
YTHDF3, ZBTB11, ZBTB18, ZBTB34, ZBTB37, ZBTB4, ZBTB41, ZBTB47, ZBTB7A, ZC3H12C, ZC3H14, ZC3HAV1, ZCCHC12, ZCCHC2, ZCCHC4, ZDBF2, ZFAND5, ZFP1, ZFP30, ZFP36L1, ZFP91, ZHX1, ZHX3, ZKSCAN1, ZMYM2,
ZMYM4, ZNF106, ZNF148, ZNF180, ZNF189, ZNF197, ZNF217, ZNF224, ZNF250, ZNF254, ZNF260, ZNF264, ZNF268, ZNF292, ZNF3, ZNF317, ZNF367, ZNF385A, ZNF417, ZNF419, ZNF428, ZNF431, ZNF451, ZNF470, ZNF473,
ZNF502, ZNF507, ZNF518A, ZNF532, ZNF606, ZNF609, ZNF620, ZNF626, ZNF644, ZNF664, ZNF670, ZNF711, ZNF714, ZNF770, ZNF800, ZNF813, ZNF91, ZNFX1, ZRANB1, ZSCAN31, ZSCAN9
